Gene set: PMC7518588-pone.0237802.s001.docx-0-DDR2 Exons 5 17 18 DDR2
Species: Homo sapiens
Database: Enrichr library Rummagene kinases
Study: PMC7518588
Set type: gene sets mined from supplementary tables of open-access papers
Resource: https://rummagene.com/

Genes (29):
- DIS3 (DIS3 exosome endoribonuclease and 3'-5' exoribonuclease)
- DNMT3A (DNA methyltransferase 3 alpha)
- DOT1L (DOT1 like histone lysine methyltransferase)
- EED (embryonic ectoderm development)
- EP300 (EP300 lysine acetyltransferase)
- EPHA3 (EPH receptor A3)
- EPHB1 (EPH receptor B1)
- EPHB4 (EPH receptor B4)
- ERBB2 (erb-b2 receptor tyrosine kinase 2)
- ERBB4 (erb-b2 receptor tyrosine kinase 4)
- ERCC4 (ERCC excision repair 4, endonuclease catalytic subunit)
- ERG (ETS transcription factor ERG)
- ERRFI1 (ERBB receptor feedback inhibitor 1)
- FANCA (FA complementation group A)
- FANCC (FA complementation group C)
- FANCG (FA complementation group G)
- FANCL (FA complementation group L)
- FAS (Fas cell surface death receptor)
- FBXW7 (F-box and WD repeat domain containing 7)
- FGF10 (fibroblast growth factor 10)
- FGF12 (fibroblast growth factor 12)
- FGF14 (fibroblast growth factor 14)
- FGF19 (fibroblast growth factor 19)
- FGF23 (fibroblast growth factor 23)
- FGF3 (fibroblast growth factor 3)
- FGF4 (fibroblast growth factor 4)
- FGF6 (fibroblast growth factor 6)
- FGFR1 (fibroblast growth factor receptor 1)
- TENT5C (terminal nucleotidyltransferase 5C)
